# cornea

Organism: Rattus norvegicus
Source: TISSUES (Jensen lab), experiments channel; confidence from 1 to 5
Aspect: BrendaTissueOBO

The transparent part of the coat of the eyeball that covers the iris and pupil and admits light to the interior.

Genes annotated directly (2):
- Prl8a4 (prolactin family 8, subfamily A, member 4): confidence 0, Array | confidence 1, Array
- Palm2akap2 (PALM2 and AKAP2 fusion): confidence 1, Array | confidence 0, Array

Genes annotated directly: confidence 0, Array (1335):
Fgf2, Vom2r31, Zmiz1, Myoc, Or9s23b, Med25, S100a8, Sncg, Clec4f, Cma1, Rab34, Mpp3, Cmss1, Cebpd, Grm2, Npy1r, Ins1, Lhx2, Vldlr, L1cam, Lin7c, Smim13, Polr1a, LOC100910798, Pdgfb,
Kank2, Svs5, Chga, Gabrr3, Hcn1, Bod1l1, Ncr1, Andpro, Ca3, Diablo, Pin1, Tmem205, Lzts1, Ppp1r15a, Kcns1, Lifr, Ankrd1, Cyp27b1, Stat3, Pou2f3, Smarca2, Sult1c3, Cwf19l2, Pctp, Hrh1,
Cirbp, Fhl2, Prl8a2, Prkg2, Slc12a3, Fmr1, Exoc6, Asns, Slco1a1, Tbc1d2b, Cnih2, Iqsec1, Apba1, Scn2a, Polr1b, Hmga2, Nrgn, Clec10a, Kcnj10, Gcm1, Csdc2, Chrne, Rup2, Vipr2, Htr1f,
Magi2, Lipe, Sult5a1, Klrd1, Rdh10, Slc6a12, Nr1h3, Arhgap30, Tgm1, Sp4, Myh10, Serpina7, Pla2r1, Nln, Htr2b, C18h18orf54, Adcy4, Tap2, Aldh5a1, Npr3, Vom2r52, Hp, Cyp3a18, Vegp2, Slc25a23,
Acadm, Ica1, Ptpn12, Unc13c, Iapp, Dlg3, Prl3b1, Polr2a, Npy5r, Trpc4, Gna11, Ebf1, Traf7, Syt1, Plb1, Np4, Cck, Mtr, Cnga4, Mapkapk2, Mycn, Vom1r100, Nvl, Tnp1, Pik3ip1,
Col10a1, Sardh, Klhl14, Pla2g6, Immt, Copz2, Pcsk1, Cdk5r1, Prkab1, Cyth1, Chrnb3, Slc15a2, Nxph1, Amacr, Havcr1, Rgs18, Mfap3, Ak4, Atxn1, Or1e18, Testin, Unc13b, Slc19a1, Pdp2, M0RC23_RAT,
Akt2, Rcn1, Dll1, Doc2b, Ucp3, Opa1, Or2t26, Muc13, Dctn4, Ddit3, Cacna1h, Sema4b, Sostdc1, Chia, Dlgap5, Pla2g2c, Pck1, Tmsb15b2, Gmeb2, Calcrl, Alkbh2, Kcnv1, Rab15, Atp1a4, Klhl41,
Kcnt1, Shc3, Ireb2, Slc2a3, Rrbp1, Wee1, Klk1c12, Mbnl2, Strn3, Arf3-2, Dpysl3, Mt3, Unc5b, Has2, Aifm2, Mbp, Accs, Tgfbr1, Hsd17b1, Pnmt, Ctrl, Slco1a8, Sec22a, Etnk2, Klrk1,
Grid2, Aldh1l1, Tmem179b, Gosr2, Enpp3, Nid1, Tacr1, Scgb1c1, Rbl2, Map3k8, Nr1h4, Cldn3, Slc10a1, Kcnb2, Syt7, Bmp2, Per2, Trhde, Tmigd3, Pyy, Slc30a2, Tnnc2, Afm, Il7, Medag,
Gpr150, Acadsb, Zfp496, Atf3, Slc18a2, Odf2, Kif11, Pdc, Casp6, Cwc25, Tnfrsf11b, Mmp2, Dnajc17, Mybpc2, Fbp2, Vtcn1, Tmem216, Nefm, Akp3, Lrwd1, Cnga2, Cdk7, Chrna9, Pth, Slc22a1,
Ngf, Wdr35, Gpalpp1, Gjb4, Scn7a, Slc4a3, Gucy1b1, Mpi, Slc22a6, Spa17, Cntn1, Qtman, RT1-DOb, Cald1, Rapgef3, Csk, Sp1, Defb4, Tmeff1, Cdon, Slco2b1, Ptpn7, Hba-a1, Zfx, Sh2d4a,
Plekha8, Egr2, Casp7, P2rx7, Serping1, Camkk2, Scn1a, Nrn1, Stx3, Enpp6, Ercc8, Kl, Batf3, Pklr, Catsper2, Xpo7, Ctrc, Cplx2, Cfd, Ranbp17, Gpr12, Iars1, Cacnb4, Rdh7, Trmt6,
Thrb, Gys2, Pank2, Kif1b, Gzmn, Dlgap3, Myl4, Pde6d, Fgf1, Cask, Sycp2, Vom1r101, Enpp1, Phox2a, Brca1, Serpinb2, Vsir, Cacnb3, Slc3a1, Bcat1, A0A0G2K458_RAT, Dgkb, Jph2, Ryr2, Slc6a4,
Tnfrsf1b, Frmd4b, LOC100909593, Ptgr3, Pom121, Kcnj9, Erlec1, Hsd17b3, Atxn7l3, Hgh1, Fblim1, Nrcam, Arrb1, Kng1, Apoh, Slc8a3, Mcm3ap, Adarb1, Grin2a, Mgat3, Oplah, Msx1, Aspg, Ppp1r16b, Jak3,
Srd5a2, F1LZH0_RAT, Arsb, Cyp7b1, Grik1, Megf10, Naa16, Rgs12, Cacng1, Ceacam11, Fgfbp3, Sycp3, Pde7a, Pex1, Acr, Lama2, Lxn, Lypd8l1, Fxyd2, Mcpt3, Tsx, Odf4, Slc5a1, Col9a1, Hoxd3,
Neurod1, Trpv1, LOC100362409, Mos, Rida, Sbf2, Dmrta1, Ehhadh, Rps6ka1, Gnal, Gnat3, Neurl2, Acaa1a, Akap14, Egfl7, Tspan17, Tac3, Pou6f1, Srgn, Rln1, Cep95, Oprl1, Mecp2, Tmem116, Dnase1l3,
Pitx3, Naga, Grm3, Tnfrsf4, Smyd5, Thbd, Ddx4, Rtf1, Ddb2, Rasgrf1, Sox10, Kcnc4, Cars2, Arf3, Cyp2b2, Ntrk3, Il5, Fgr, Foxg1, Ulk2, Ddn, Rassf2, Cdk11b, Fgf10, Hao2,
Rpa2, Dync2h1, Aif1l, Csap1, Fez2, Cacna1g, Olr1271, Ptch1, Ap4s1, Cnn1, Il7r, Pde3b, Calcr, Cpsf2, Ghrhr, Cdkn1c, Stc1, Scgb2a1, Reg3b, Tdp1, Slc30a1, Svs1, Sh2b2, Cga, Taf1c,
Ptprr, Mark2, Vcsa2, Rhbdl1, Gap43, Adarb2, Zp2, Avpr2, Mmrn1, Apbb2, Ldlrad1, Plod2, Lig4, Klrc2, Rag1, Vom2r18, Htr5b, Nrk, Aoc3, Foxa1, Dnah8, Cul2, Heatr5a, Aoc1, Hand1,
Foxi2, Pcbd1, Mlf1, Mmp10, Golga1, Man1a1, Mapk8, Gipr, Hmox1, Stx6, Hpx, Mtmr7, Mfng, Creb1, RT1-N3, Hspa13, Apoa4, Lck, Smc2, Sell, Gatm, Klhl18, Ly86, Ciapin1, L3mbtl3,
Nfic, Dlx5, Nme4, Axin2, Csn2, Pah, Irs1, Rtn4ip1, Acap1, F2, Dennd3, Ctps2, Hpn, Fgf7, Bpifb4, Ddias, Lbh, Gng5, Mmp16, Drd2, Pnliprp1, Pik3r3, Fgb, Rarb, Entpd1,
Pcca, Dck, Pde1c, Scg2, Sult1d1, Rab2a, Ppp4r3b, Mydgf, Bmpr1a, Akap5, Stat5b, Myo1b, Ros1, Meioc, Cdk5, Anpep, Cerkl, Kcnk5, Avpr1a, Cnr1, Syt17, Pnliprp2, Ung, P2rx4, Stxbp2,
Anapc15, Sh3gl3, Chrd, Epha3, Tfec, Anxa7, Gzmf, Prss35, Nlgn1, Camk2n1, Mc3r, Mipep, Gmfb, Aldh1a2, Tbxas1, Kcnn1, C4bpa, Lgr4, Nefl, Scly, Tbl1xr1, Baat, Snap91, Septin4, Plcd1,
Ibsp, Zfp697, RGD1306474, Fabp9, Fgf5, Capn9, Slc29a1, Gpc6, Dao, Pgam2, Nup155, Adnp, Kcnab3, Clcn5, Acsl6, Fshb, Ctxn1, B3glct, C4bpb, Fgfr4, Kcnb1, Chd6, Prss1, Inpp5d, Aurkb,
Pdzk1, Alox5ap, Cyss, Dio2, Olr1191, Glra3, Prm3, Ago1, Gabrg3, Ppp1r3b, Cdh6, C9, Csf2rb, Myh6, Gucy1b2, Prps2, Ap1s3, Adprs, Crmp1, Nf2, Cyp21a1, Cyp4f4, Ldhd, Mybpc1, Tnnt2,
Pcnx3, Fgf14, B3gat1, Otx1, Rhd, C1qtnf6, Hmgxb4, Rgs14, Lamc1, Gal, Gfer, Eif2d, Spire1, Cntf, Pkib, Mgat5, Zfp382, Unc13a, Cadps2, Igfals, Pln, Zfp426, Clk3, Adora2b, Pik3c3,
Nrg2, Ephb1, Cyp1a1, Gata4, Chgb, Ccr5, Bbip1, Mlnr, Gucy2c, Pgm3, Dapk2, Bcl2l2, Mcpt1, Hap1, Alx1, Prx, Dll3, Haao, Serpine2, Nptxr, Ccl20, Apba2, Drgx, Crcp, Bckdk,
Grk1, Dact2, Mark1, Vom1r90, Cd247, Alpi, Pou3f2, Chrm4, Grb14, Pcdhb12, Doc2a, Vdr, Mr1, Rad51ap1, Apoa1, Dcaf17, Zcchc8, Cacna1b, Fabp3, Pdlim4, Slc44a4, Pccb, Tmem237, Mx1, Tcf21,
Matk, Cmtm2a, Spam1, Vcan, Mpp2, Msx2, Add2, Kif27, Star, Ctse, Sult1b1, Trappc14, Apbb3, Slc16a12, Mas1, Barhl2, Rnf157, Kap, Col26a1, Uhmk1, Homer3, Dedd, Lcat, Pf4, Dmgdh,
Apom, Magi1, Rasa1, Mmp7, Cyp4f17, Pdhx, Lat, Gnb4, Or10al5b, Crh, Csf1, Adcy10, Acrv1, Cpa3, Grhpr, Crisp2, Csn1s2a, Inhbe, Gcnt1, A0A0G2JXA7_RAT, Tat, Dcc, Plk1, Gale, Camk2g,
Ivl, Hspb2, Htr1a, Ttc8, Pelo, Scaf8, Oaz3, Cxcl13, Bhlha15, Csf1r, Acp2, Skida1, Htr6, Sema3a, Setd6, Prm2, Kif1c, RT1-M5, Map2k6, Cyct, Pnpla3, Cdc42bpb, Gucy2g, Ctla4, Adcy3,
Hmg20b, Phf3, Ier5, Arhgap39, Sts, Tnfsf4, Tc2n, Adra1d, Tnf, Abcc6, Arnt2, Tgfb2, Ltbp2, Mvd, Akirin2, Smo, Cd8a, Slc6a2, Guca2a, Lif, Dusp4, Rbmx, Pou1f1, Mmp13, Pola1,
S1pr2, Slc52a3, Atg13, Trim23, Rorb, Aanat, Kcng1, Megf6, Scg3, Cep78, Stk10, St18, Ptpn5, Hrh2, Pop1, Ptprg, Cyb5r1, Tcea2, Slc32a1, Dhrs7c, Trip10, Mat1a, Chm, Nxt1, P2ry6,
Kcna6, Gulp1, Stk3, Qtgal, Clcnka, Slc6a7, Dpep1, Smad4, Vom2r50, Suox, Aqp2, Hic2, Adcy5, Abcb11, Reln, Pou2f1, Gfra1, Maob, Wdr62, Masp1, Orai1, Cd3d, Grin2d, Dnm3, Or10d1,
Pgf, Nfya, Serpina4, Adam10, Psgb1, Hbg1, Hsd17b13, Ly6i, Rgn, Slc9a3, Gja4, Psen1, Galt, Itga8, Ina, Gabrg1, Gja3, G6pc1, Rbpms, Slc22a7, Slc6a5, Pstpip1, Ninj1, Clcn4, Synpo,
Spast, Efna5, Amhr2, Hes3, Socs2, Il2, Trbv16, Adm, Nipsnap2, Myt1l, Cftr, Epn2, Sstr3, Ptprj, Asb1, Glra2, Gpatch2, P2ry12, Tcp11, Cntn2, Kcnj5, Ucp1, Opn1mw, Chad, Il9r,
Acp5, Gdf11, Slc24a2, Cxcl3, Nrxn3, Rapgef4, Gabrb3, Srsf10, Slc37a1, Shbg, Bdkrb2, Onecut1, Rest, Slc6a11, Mamdc4, Tkfc, Clrn3, C3ar1, Emc8, Prl6a1, Esr2, Togaram1, Slc6a1, Tnni2, St8sia1,
S100a7l2, Ppat, Myl11, Cntn6, Galnt1, Cyp24a1, Isoc2b, Plcd4, Shox2, Sf1, Rgs22, Got1, Eef1a2, Gzmbl2, Grip1, Ehd4, Lgals3bp, Psg19, Nup107, Mplkip, Impg2, Pip, Prkaa1, Kcnf1, Grm8,
Hacl1, Tpcn1, Ptf1a, Ednra, Trdmt1, Chrna5, Crlf2, Ppp1r9a, St3gal5, Itih3, Zfp455l1, Sctr, Nox4, Neb, Dlc1, Spink8, Pkn2, Ntm, Lcorl, Exoc4, Flt1, Cd200, ENSRNOP00000012684, Acvr1b, Ttl,
Slc22a2, Tlr4, Oas1a, Slc22a5, D4AED7_RAT, Ccl3, Fyn, Comp, Cltrn, Edn1, Dnttip1, Klrg1, Tbxa2r, Nacc1, Cckbr, Ttpa, Apoa2, Pcsk4, Colq, Rad52, Camk2a, Nlgn2, Prkd3, Tmigd1, Gucy2d,
Cdh16, Prl4a1, Cuzd1, Qpct, Cartpt, Myo1c, Vamp5, Fabp1, Dock8, Nnat, Tnfrsf1a, Gabrb1, Kcnh8, Dmac2l, Bhmt, Ntf4, Pax8, Kcnj2, Htr2c, Kcnj6, Cbs, Dcaf11, Slc6a20a, Ctf1, Fgd4,
Myl3, Ssh3, Glyatl2, Kynu, Trim32, Tesc, Csnk1g1, Lrrc7, Oprpn, Cebpg, Zfp455, Ptger4, P2rx6, Htr5a, Vom1r93, Mchr1, LOC100910178, Mafk, Gpx7, Acan, Phf12, Gtf2a1, Bdkrb1, Cd2, Ptprn,
Abcb4, Rad18, Cxcr1, Ldhc, Mbl2, Epha5, Ugt2b1, Hip1, Oas1b, Stard8, Crisp3, Asic1, Hivep1, Gorasp1, Rhag, Phka1, Tmod1, Oxtr, Cyp11b2, Zfp292, Scn2b, Mcf2l, Rbbp9, Tyms, Crispld2,
Syt9, Irf8, Prkca, Cdk14, Kcnj8, Scgb1a1, Extl2, Runx1, Xcl1, Paqr7, Nudt6, Akt3, Il1rl1, Mgmt, Ifng, Cntn3, Wfdc18, Vars1, Pmch, Or6f2, Acvr1, St8sia4, Gjb1, Zfp354a, Serpind1,
Adam3, Ccdc117, Tle1, Atp4b, Gad2, Klrc1, Lsamp, Hyal2, Tardbp, Marchf6, Klk1c10, Gls2, Stx2, Psmb8, Nkx2-1, Hpgds, Cd46, Cadm1, Sycp1, Aard, Dgcr6, Cdkn2b, Aqp9, Gskip, Pla1a,
Galnt16, Ppp1r36, Ugt2a1, Chrna4, Tmem218, Actn2, Ifnb1, Kcnj12, Ube2h, Capn6, Svs3b, Sftpa1, Inpp4b, Adcy8, Kcnn3, Slc12a1, Arg2, Cdv3, Ddx42, Camlg, Slc41a2, Plaat5, Slc5a2, Serpinb3a, Cdk2,
Gcn1, Or1f32, Ambn, Hand2, Lipc, Sv2a, Pcp4l1, Myf6, L3hypdh, Dtd2, Cntn5, Chn1, Col2a1, Gjd2, Hspa2, Tph1, Cyp4f5, Ces2e, C5h1orf210, Cyp11a1, Itga1, Xdh, Shank2, Abtb2, Neurog1,
Aldh1a7, Bst1, Ntrk2, Kcnj13, Cntnap1, Cipc, Prodh2, Dnah9, Cpb1, Grk5, Prkcg, Pth2r, Gstt1, Sele, Camk1g, Meox2, Sag, Clps, Eno3, Reg3a, Mpzl1, Tmtc3, Slc15a4, Defa5, Amy2a3,
Map3k9, Apcs, Cct6a, Cyp2c7, Plaur, Atic, Usf2, Ackr2, Prss3, Asf1b, Gast, Gabrr2, Coro7-2, Ptpru, Esm1, Il1rn, Araf, Inha, Akap4, Kif6, Padi3, Eif2ak1, Calcb, Or2b2, Pex10,
Htr1b, Cenpw, Kbtbd3, Slc13a1, P3h4, Tmem71, Mep1b, Grp, Rab4a, Clca4, Rho, Hps3, B4galt6, Or10g1b, Bub1b, Smc5, Sucla2, Klk1, Pdlim2, Chrna6, Rplp1l3, Slc35f6, Aqp4, Slc27a1, Slc9a4,
Cbx5, Vtn, Slit3, E2f5, Brca2, Or13c7e, Wrap73, Espn, Il9, Pafah1b3, Bend3, Prg2, Skic3, Rgs1, Gm2a, Shisa4, Prss3bl1, Gzmk, Lin7b, Klra22, Abcc3, Grik5, Mmp12, Gfy, Tsga10,
Foxo1, Ak2, Hes5, Ppp3r2, Cilk1, Prrg1, Nicn1, Ppig, Cgrrf1, Angpt2, Tpsb2, Pde5a, Cdc20, Crk, Epo, Faslg, Clcnkb, Exoc8, Chrna3, Acads, Lct, Slco1a5, St8sia3, Gpr19, Fabp4,
Foxa3, Gna15, Spink3, Rpl3l, C9h6orf141, Sf3b1, Ube2d2b, Ca6, Atg16l1, Itgav, Tgfa, Mlh1, Tlr7, Rab27a, P2ry1, Armc6, Gabrp, Il1rl2, Vav1, Nxph4, Hsd17b7, Adrb3, Sstr1, Rpe65, Sh3gl1,
Ca5a, Atrx-2, Gad1, Grem1, Epor, Thoc2, Ugt8, Slc26a1, Fancc, F9

Genes annotated directly: confidence 2, Array (751):
Psmb6, Fmod, Atosb, Cldn7, Dock9, Gabarap, Mfge8, Psma7, Mdm2, Mtarc2, Got2, Gsta1, Padi4, Calm1, Adrb2, P2ry2, Ap2s1, Alcam, Plat, Ces1c, Fkbp4, Wsb2, Gas6, Psmb2, Prkcd,
Ass1, Pawr, Atp5f1d, Atp5pd, Vegfa, Acaa2, Suclg1, Ces1d, Ncoa4, Ythdc1, Ap2m1, Rnh1, Msmo1, Zdhhc5, Hmgcr, Arf1, Acly, Hnrnpa1, Sdcbp, Comt, Foxn3, Ntf3, LOC100911902, Sqle, Hsf1,
Ttr, Ptprf, Rpn2, Ndufs4, Prkacb, Apod, Timm10b, Nucleolin, Psmb4, B2m, Mapk8ip1, Mgst3, Srsf5, Col4a5, Jun, Ppp2cb, Eif4a2, Rbbp7, Ywhah, Usf1, Pja2, Man2b1, Yif1a, Edem3, Eif5,
Lcn2, Snd1, Hes1, Pfkm, Marchf8, Ncam1, Cnn3, Psmc4, Arl1, Map1lc3a, Bhlhe41, Cyb5a, Adap1, Mmadhc, Ppp1cc, Pea15, Tubb5, Snrnp70, Eftud2, Sec31a, Ube2a, Ywhab, Ltbp1, Lep, Mdh1,
Ptpn23, Polr1d, Snrpd3, Cdk4, H2az1, Mfsd6, Nucb1, Cyth2, Capza1, Kctd15, Slc25a3, Pgap2, Psme2, Rhoa, Sgk1, Polb, Higd1a, Myh11, Lyn, Grpel1, Aldh7a1, Cnpy2, Acat1, Arpc1b, Ssb,
Rcn3, Atp1a1, Gtf3c1, Mrpl3, Snap25, Scd, Nktr, Ssr4, Marcks, Tor1aip1, Gnb1, Fam135a, Ube2g1, Hsd17b4, Mgat1, Dnm2, Trim63, Nap1l1, Blmh, Actn4, Oxr1, Ccnd3, Jag1, Csnk2b, Pdap1,
Ptpn1, Akr7a2, Itgb1, Hyou1, Elovl5, Serpinh1, Ptn, Rsad2, Pdhb, Lpl, Ppp2r5a, Errfi1, Uba52, Hprt1, Acsl3, Mapkapk3, Nr1d2, Tubb2b, Huwe1, Ndufb9, Zmym3, Stx8, P4hb, Cox7a2l, Dnaja4,
Por, Atp6ap1, Mtmr10, Copb2, Psma4, Junb, Cacna1d, Raf1, Dnaja3, Rraga, Kcna5, Pex14, Hnrnpf, Mtch2, Mycbp2, Emd, Lamp2, Hsp90b1, Cd63, Twf1, Fis1, Ndufb2, Prdx3, Hif1a, Atp2a2,
Amfr, Set, Ssr3, Defb1, Capza2, Zfp36, Ilkap, Uqcrfs1, Ank3, Pdyn, Ndufv2, Ndufa5, Cpd, Ednrb, Gnai2, Tspan8, Ddx46, Stmn1, Vamp2, Stk39, Ppm1a, Hsd17b12, Gnb2, Prim1, Grina,
Map2k1, Hbb-b1, Hdlbp, Kars1, Fkbp2, Kif13a, Itpr3, Fbln5, Cdc37, Gosr1, Rpn1, Srsf11, Col12a1, Vim, Amd1, Ctbp1, Aktip, Lox, Nsfl1c, Pnoc, Prss22, Psmd11, Sod1, Ndufb8, Ndufc1,
Ginm1, Nup62, Rheb, Tmed10, Tpm3, Rab7a, Scamp2, Ldhb, Npepps, Adh7, Pdlim1, Ddx39b, Add3, Atp5mc1, Morf4l2, Cpsf7, Matr3, Ephx2, Smc1a, Ppp2ca, Notch1, Anxa4, Lenep, Gns, Gpx4,
Txnip, Bcl2l1, Casp2, Alb, Nrdc, Arf6, Ppard, Pmpcb, Pcolce, Vps33a, Napa, Prdx6, Plec, Fnta, Pgrmc1, Lgals7, Eif3b, Litaf, Homer2, Igf2, Alpl, Cox4i2, Thra, G3bp2, Akt1,
Pdcl, Rps27l, Ywhag, Ccng1, Echs1, Gabarapl2, Fkbp1a, Psmd2, Rnpep, Chmp1a, Rab28, Sparcl1, Wdfy3, Ttc3, Cavin3, Gipc1, Egln3, Kcnh3, Idh1, Apobec1, Fstl1, Mcpt1l1, Gabbr1, Maf, Cd82,
Tpd52, Dnajb1, Psma6, Hba-a2, Nedd4, Aebp1, Pdcd10, C17h5orf24, Tprg1l, Edf1, Ptbp1, Adam17, Ddx3x, Cabin1, Rtcb, Psmd4, Glud1, Prr13, Slc25a5, Serpinb5, Serinc3, Flot2, Ocln, Srpk2, Clcn3,
Tjp1, Ctsd, Mfsd12, Ezr, Tmpo, Snf8, Col5a1, Eif5b, Nf1, Flot1, Ndufb6, Sdha, Tmem79, Slc3a2, Tpm1, Sptan1, Ccne1, Pmp22, Dars1, Ctsh, Pitpnb, Clta, Vps29, Coxfa4l2, Pigr,
Il6r, Csrp1, Psma1, Cops8, Gpc3, Idi1, Cct3, Elob, Polr2f, Fosl2, Mapk14, Nptx2, Akr1b1, Tsc22d1, Ppdpf, Pcna, Tnk2, Sart1, Grn, Trhr, Atp6v1f, Dync1li2, Ndufb3, Sdhaf2, Prdx1,
Tagln, Copz1, Nfyb, Idh3g, Bex3, Afdn, Smn1, Abcd3, Eif3m, Vps33b, Slc25a1, Aph1a, Endod1, Fgfr2, Cast, Map1lc3b, Lad1, Hspa9, Ubqln1, Vat1, Ndufaf3, Rbp2, Clu, Rabac1, Pdia6,
Taf10, Ptpro, Mapt, Cr1l, Nqo1, Papss1, Tex261, Sds, Fryl, Pmepa1, Becn1, Cyc1, Pdlim5, Plcg1, Cmtm6, Txnl1, Sri, Actc1, Ptms, Ptprz1, Hnrnpd, Hras, Ube2i, Atp5mc2, Azin1,
Ppp1r12a, Cox7b, Clns1a, Psmb3, Bsg, Mt2, Tpm4, Pcsk6, Celf1, Col3a1, Glg1, Nefh, Glod4, Rabggtb, Samd1, Psat1, Timp2, Ppp2r2a, Trim3, Drd3, Exoc3, Akr1a1, Gak, Ap2b1, Tmem59,
Cltb, Enpp2, Arpc5l, Tra2b, Slc12a2, Mat2a, Atp1b1, Cand1, Pnrc1, Rhob, Stx5, Hspa5, Cat, Gpd2, Coxfa4, Klf9, Myl9, Pitpna, Txnrd1, Il4r, Dlst, Lypd3, Calu, Snap23, Rps25,
Plpp3, Psmc1, Mms19, Npm1, Pip4k2c, Crybb3, Aagab, Nme2, Fdft1, Uqcrc2, Ddt, Nfix, Adipor2, Hnrnpu, Dhcr7, Selenow-2, Gsto1, Gng10, Rab11b, Slc25a4, Pllp, Mapk3, Hadha, Hmga1, Egr1,
Psmb1, Vamp3, Arl3, Zfp706, Mthfd1, Slc37a4, Ndufa6, Gclm, Anapc5, Anp32a, Bdnf, Chmp2a, Gsk3a, Eif4ebp1, Cbfb, Tyro3, Nedd8, H2ax, Bgn, Ptov1, Acat2, Slc4a2, Dis3l2, Plpp2, Higd2a,
Sart3, Uaca, Ece1, Ndufb5, Prnp, Eif3d, F1LME6_RAT, Cdk5rap3, Limk2, Phgdh, Prss8, Idh2, Use1, Hmgb2, Eif2b3, Csde1, Gadd45a, Nup58, Itgb4, Txn2, Bad, Crybb1, Psmc2, Ndufs8, Pla2g2a,
Acot7, Ralbp1, Myh3, Sfpq, Ube2b, Lta4h, Atp6v1a, Psma5, Ap1b1, Ralb, Ehmt2, Mrpl13, Sec11a, Dhx9, Map2k2, Snx4, Cdc34, Tnfrsf21, Tagln3, Tst, Tle5, Hspe1, Pafah1b1, C1qbp, Ptprs,
Cyp3a62, Psmd1, Rab14, Sec62, Prkar1a, Hmgb1-2, Nras, Lrrc59, Btg1, Hibadh, Nr1d1, Fabp6, Sptbn2, Cdk13, Znrf1, Cited2, Atp5f1e, Tjp2, Nme1, Ndufb11, Pdha1, Supt5h, Tspan3, Dynlrb1, Acsl5,
Scarb1, Serp1, Ndufc2, Sin3b, Cyb5r3, Fbxo38, Churc1, Tf, Aopep, Dbn1, Ctdsp1, Scp2, Tomm6, Ivd, Ptbp3, Dad1, Pax6, Cycs-ps9, Nfib, Ppm1b, Hadhb, Add1, Ppp3ca, Fcgrt, RT1-S3,
Bnip3l, Maea, Maoa, Nfe2l2, Psma3, Rap1b, Mvp, Loxl1, Dbp, Prkaca, Krt8, Serinc5, Micos13, Stk38, Rac1, Dbi, Decr1, Lypla1, Pygb, Hook1, Ndufb10, Ubr5, Sec61b, Git1, Pomp,
Phb2, Capn1, Stk24, Eid1, Prpsap1, Ech1, Ak3, Tpp2, Xpnpep1, Dusp1, Ppp1ca, Slc25a11, Cyb5b, Gnl3, Dnajc5, Abracl, Mdh2, Adh4, Park7, Map1a, Csnk1a1, Furin, Grb2, Ybx1-ps3, Tubb4b,
Pdk2, Pi4kb, Thbs4, Smarcb1, Smad2, Fasn, Ergic1, Kiaa0930, Slc6a17, Atp5f1a, Plekha1, G6pd, Rpl14, Zfand6, Vdac1, Cyp4a1, Eif2s1, Taf6, Brcc3, Ubxn1, Mogs, Psmc5, Mapk6, Aprt, Acsl1,
Ccnl1, Ins2, Btg2, Ciao2b, Dgka, Tuba1a, Lrpap1, Eci1, Epcam, mt-Nd5, Nfkbia, Macroh2a1, Postn, Erp29, Dync1i1, Hspd1, Strn4, Cops7a, S100a1, Plpp1, Map2, Oat, Gdi2, Pnrc2, Nectin1,
Fam111a

Genes annotated directly: confidence 1, Array (1710):
A0A0G2JT44_RAT, A0A0G2K8N2_RAT, A0A0G2K8X5_RAT, A2m, Aadat, Aatk, Abat, Abcb6, Abcc1, Abcc8, Abcc9, Abhd14b, Abi2, Acadl, Acadvl, Ache, Ackr5, Aco1, Acot2, Acox1, Acp3, Acsl4, Acsm3, Actr2, Acvr1c,
Acvr2a, Acvr2b, Acy1, Adar, Adcy2, Adcy6, Adcyap1, Adcyap1r1, Adgrl1, Adgrl2, Adgrl3, Adissp, Adk, Adprh, Adra2a, Adra2c, Afp, Aftph, Aggf1, Agt, Agtpbp1, Agtr1a, Agtr1b, Agtr2, Agxt,
Ahcy, Ahr, Ahsg, Aif1, Aifm1, Aimp2, Ak1, Akap1, Akap11, Akap12, Akap8, Akip1, Akr1c14, Akr1c3, Akr1c3l1, Akr1d1, Alad, Alas1, Aldh2, Aldh3a2, Aldob, Aldoc, Alg10, Alox15, Ambp,
Amelx, Amigo1, Ampd1, Ampd3, Anapc16, Anapc4, Ankfy1, Ankib1, Ankrd24, Anxa3, Anxa6, Ap1s1, Ap2a2, Ap3m1, Ap3m2, Apba3, Apbb1, Apc, Apeh, Apex1, Apmap, Apob, Apoc3, Apol3l1, Aqr,
Arc, Arf2, Arf5, Arfgap1, Arfgap2, Arfrp1, Arhgap1, Arhgap25, Arhgef4, Arhgef7, Arih2, Arl10, Arl2, Arl4a, Arl5a, Arl6ip4, Arl6ip6, Arnt, Arpc4, Arpp21, Arr3, Arrb2, Arrdc1, Art2b, Asah1,
Asgr1, Asic2, Asl, Asmt, Asnsd1, Ate1, Atf2, Atp12a, Atp13a1, Atp1a2, Atp1a3, Atp1b2, Atp2a3, Atp2b1, Atp2b2, Atp2b3, Atp2b4, Atp2c1, Atp4a, Atp6v0a1, Atp6v1b2, Atp6v1c1, Atp9a, Atrn, Atxn3,
Auh, Avp, Azgp1, B3galt5, B4galt1, Bacc1, Bag6, Bak1, Bcar1, Bckdha, Bckdhb, Bcl2, Bcl2l11, Bdh1, Begain, Bet1, Bet1l, Bfsp1, Bhlhe40, Bicd2, Bid, Bin1, Bloc1s2, Blvra, Bmal1,
Bmp3, Bmp6, Bmp7, Bmyc, Boc, Bok, Bpifa2, Bpifa2f, Bpnt1, Brap, Btg3, Bud13, Bud31, C19h19orf53, C1qb, C1qc, C1r, C1s, C3, C4h2orf68, C5ar1, C7h22orf23, C7h8orf33, C8b, C8h15orf61,
C9h2orf69, Ca2, Ca4, Ca5b, Cabp1, Cacna1a, Cacna1c, Cacna1s, Cacna2d1, Cacnb2, Cadps, Calb1, Calca, Calml4, Camk1, Camk2b, Camk2d, Camk4, Camkk1, Camkv, Cap1, Capn3, Capn8, Casp1, Casp3,
Casz1, Cav3, Cbfa2t2, Cblif, Cby1, Ccdc124, Ccdc141, Ccdc88c, Cckar, Ccl11, Ccl2, Ccn1, Ccnb1, Ccnc, Ccnd2, Ccndbp1, Cd14, Cd1d1, Cd38, Cd3g, Cd44, Cd47, Cd48, Cd5, Cd52,
Cd53, Cd55, Cd74, Cd79b, Cd86, Cdc123, Cdc25b, Cdc42bpa, Cdc42ep3, Cdc5l, Cdcp1, Cdh17, Cdh2, Cdh22, Cdh8, Cdipt, Cdk1, Cdk16, Cdk17, Cdk18, Cdkn1a, Cebpb, Cel, Celf2, Celsr3,
Cenatac, Cep104, Cept1, Cfp, Cgm4, Cgref1, Champ1, Chchd6, Chd2, Chdh, Chka, Chkb, Chl1, Chn2, Chordc1, Chp1, Chrm1, Chrm2, Chrm3, Chrm5, Chrna7, Chrnb4, Chst10, Ciao1, Cibar1,
Cit, Ckb, Ckmt1, Clba1, Clip2, Clpb, Cluh, Cmc2, Cnga1, Cnga3, Cngb1, Cnksr2, Cnksr3, Cnnm4, Cnot2, Cnp, Cnppd1, Cnrip1, Cntfr, Cntn4, Col11a1, Col8a1, Copb1, Coq3, Cox6a2,
Cox6c, Cox8b, Cp, Cpa2, Cpe, Cpg1, Cplx1, Cpq, Cps1, Cpsf3, Cpsf4, Cpt1a, Cpt1b, Cpt2, Cptp, Cpz, Creg1, Crem, Crhbp, Crhr1, Crip2, Cript, Crot, Crppa, Cryga,
Cs, Csad, Csn3, Csnk1d, Csnk1g2, Csnk2a1, Cspg5, Cspp1, Cst8, Ctbs, Cth, Ctnnd2, Ctsc, Ctsk, Cuta, Cux1, Cx3cl1, Cxcl1, Cxcr4, Cxxc5, Cyba, Cyp17a1, Cyp1a2, Cyp1b1, Cyp26b1,
Cyp27a1, Cyp2b3, Cyp2c11, Cyp2c13, Cyp2c23, Cyp2c6, Cyp2d4, Cyp2e1, Cyp2g1, Cyp4a8, Cyp4f6, Cyp7a1, Dab2, Dapk3, Dbnl, Dcaf6, Dcaf7, Dcakd, Dclk1, Dctn1, Ddah1, Ddost, Ddr2, Ddrgk1, Ddx21,
Ddx39a, Ddx50, Deaf1, Defal1, Dgat1, Dgkg, Dgkh, Dgkz, Dhfr, Dhrs7b, Dhx36, Dkc1, Dlat, Dlg1, Dlg2, Dlg4, Dlgap1, Dlgap4, Dmac2, Dnaaf9, Dnaja1, Dnajb5, Dnajb9, Dnase1, Dnm1,
Dnm1l, Dnmt1, Dnpep, Dpf1, Dpm2, Dpp3, Dpp4, Dpp6, Dpy19l1, Dpyd, Dpys, Dpysl2, Dspp, Dtd1, Dus1l, Dusp5, Dusp6, Dut, Dync1h1, Dync1i2, Dynlt1, Dyrk1a, Dzip3, Eaf1, Ebp,
Eed, Eef2k, Efna1, Egfr, Egr4, Ehf, Eif2ak2, Eif2ak3, Eif2b1, Eif2b2, Eif2b4, Eif2b5, Eif2s3, Eif4e, Eif4e2, Elavl4, Eloc, Elp4-ps1, Emb, Eno2, Ensa, ENSRNOP00000051312, Entpd2, Epb41, Epb41l4b,
Ephb3, Ephx1, Erbb3, Erbb4, Ercc1, Ero1b, Esrra, Etfdh, Ets1, Eva1a, Evi5, Evl, Exoc2, Exoc7, Exosc9, F10, F1LVL9_RAT, F1LW26_RAT, F1M7Z6_RAT, F2r, Faah, Fabp7, Fah, Fam162a, Fam216a,
Fam219b, Fam241b, Fam32a, Fance, Farsa, Fas, Fat1, Fat2, Fbxo2, Fbxo21, Fbxo22, Fbxo30, Fbxw5, Fcer1a, Fcgr2a, Fdx1, Fdxr, Fen1, Fer, Fev, Fga, Fgf9, Fgfr1, Fgfr1op2, Fgg,
Fggy, Fhip2a, Fhip2b, Fkbp1b, Fkbp3, Flnc, Fmc1, Fmo1, Fn3k, Fntb, Folh1, Fos, Foxk2, Fra10ac1, Frk, Frmd5, Frmd6, Fshr, Fst, Fuca1, Fut1, Fut2, Fxyd1, Fxyd4, Fzd1,
G0s2, Gaa, Gabbr2, Gabra1, Gabra2, Gabra3, Gabra4, Gabra5, Gabrb2, Gabrd, Gabre, Gabrg2, Galm, Galnt6, Gamt, Gas7, Gbp2, Gch1, Gchfr, Gclc, Gdi1, Gfap, Gfi1, Gfm1, Gfra2,
Ggcx, Ggh, Ggt1, Ghr, Ghrh, Ghsr, Gip, Gja1, Gja5, Gjb5, Gk, Glmn, Glp1r, Glra1, Gls, Gmpr, Gna12, Gnao1, Gnaz, Gnb5, Gne, Gng7, Gng8, Gnmt, Gnpat,
Gnptg, Gnrh1, Gnrhr, Golga2, Golgb1, Gon7, Gpam, Gpc1, Gpc2, Gphn, Gpr161, Gpr176, Gps1, Gpt, Gramd4, Grb10, Gria1, Gria2, Gria3, Gria4, Grik2, Grik4, Grin1, Grin2b, Grin2c,
Grin3a, Grip2, Grk2, Grk6, Grm1, Grm7, Grpca, Gse1, Gsk3b, Gsr, Gss, Gsta3, Gsta4, Gstk1, Gstm1, Gstm2, Gstm3-2, Gstt2, Gtf2b, Gtf2f2, Guca2b, Gucy1a1, Guk1, Gusb, Hacd3,
Hagh, Hal, Hax1, Hbe2, Hbegf, Hbp1, Hdac2, Hdhd2, Helz, Hfe, Hgf, Hgs, Hiat1-ps1, Hikeshi, Hint1, Hipk3, Hist1h2af, Hivep2, Hk1, Hk2, Hmbs, Hmgcl, Hmgcs2, Hmox2, Hnf1a,
Hnf4a, Hnmt, Hnrnpm, Hoga1, Homer1, Hpca, Hpcal1, Hpcal4, Hpd, Hr, Hs6st1, Hsd11b1, Hsd17b10, Hsd17b8, Hsd3b5, Hsd3b7, Hspa4, Hspb6, Hsph1, Htr2a, Htr3a, Htr4, Htr7, Htt, Icam1,
Id1, Id3, Ide, Ier3, Ifitm10, Ifnar1, Ifngr1, Ifrd1, Ift25, Ift46, Igbp1, Igf1r, Igf2r, Igfbp3, Igfbp5, Igfbp6, Igll1, Igsf6, Il10, Il12b, Il13, Il15, Il1a, Il1b, Il1r1,
Il1rap, Il3, Il33, Il4, Il6, Il6st, Imp3, Impa1, Impa2, Inf2, Ing4, Inhba, Ino80e, Inpp4a, Insrr, Ints13, Ipo7, Iqgap2, Irf3, Irf7, Irgq, Irs2, Isl1, Itga7, Itgae,
Itgb7, Itpka, Itpr1, Jag2, Jak1, Jak2, Jdp2, Jtb, KACB_RAT, Kalrn, Kat5, Kazn, Kbtbd12, Kcna1, Kcna2, Kcna4, Kcnab1, Kcnab2, Kcnc1, Kcnc2, Kcnc3, Kcnd3, Kcne1, Kcnh2, Kcnj1,
Kcnj11, Kcnj14, Kcnj15, Kcnj16, Kcnj3, Kcnj4, Kcnk1, Kcnk3, Kcnma1, Kcnmb1, Kcnn2, Kcnq3, Kcns3, Kctd20, Kdm3a, Kdr, Khdrbs1, Kiaa0040, Kif3c, Kifc3, Kit, Kitlg, Klc1, Klf10, Klf6,
Klhdc3, Klhl22, Klrb1a, Kpnb1, Kras, Krt10, Krt18, Krt19, Krt20, Krtcap2, Kxd1, Kyat1, Lama1, Lama3, Lamb2, Laptm4a, Lbr, Ldb3, Ldlr, Lemd2, Leo1, Lepr, Lgals1, Lgals9, Lhb,
Lhcgr, Lim2, Limk1, Lims1, Lin7a, Lipa, Lman1, Lmna, Lmnb1, LOC100360507, LOC102546572, LOC102555086, LOC103689933, LOC103690022, Lpar1, Lrch4, Lrfn4, Lrp2, Lrp3, Lrrc8a, Lss, Lta, Ly6c, Lysmd4, Lyve1,
Lztr1, M0R6H0_RAT, M0RCC9_RAT, Maco1, Madcam1, Madd, Mag, Magt1, Man2a1, Man2c1, Manea, Map1b, Map2k5, Map3k12, Map3k3, Map4k1, Map4k4, Map6, Mapk1, Mapk12, Mapk8ip2, Mapk9, Mapre1, Mark3, Max,
Maz, Mbl1, Mbtps2, Mcm5, Mcm6, Mcrs1, Mdfic, Me1, Mecr, Med1, Med13l, Med4, Med6, Mep1a, Met, Metrnl, Mgat2, Mgll, Mgst1, Mgst2, Mims1, Minpp1, Mios, Mkrn2, Mkrn2os,
Mllt10, Mllt3, Mlst8, Mme, Mmp11, Mmp14, Mobp, Mpdz, Mphosph8, Mpst, Mpv17l, Mras, Mrpl11, Mrpl23, Mrpl24, Mrpl38, Mrpl40, Mrpl44, Mrpl45, Mrpl50, Mrpl52, Mrpl58, Mrps11, Mrps14, Mrps31,
Mrps6, Mrto4, Ms4a2, Msh2, Msn, mt-Nd6, Mta1, Mtdh, Mtfr1, Mtfr2, Mtor, Mtpn, Mtrf1l, Muc2, Mvk, Mx2, Mxd4, Mxi1, Myadm, Mybbp1a, Mybph, Myc, Myh7, Myh9, Myl1,
Myl2, Myl7, Mylk2, Myo1e, Myo5b, Myog, Myrf, Naa15, Naa20, Nab1, Nae1, Nalcn, Nap1l4, Nat1, Nat2, Nbl1, Ncaph2, Ncbp2, Ncs1, Ndn, Ndrg2, Ndrg3, Ndrg4, Ndufa3, Ndufa8,
Ndufa9, Ndufs1, Ndufs7, Nek7, Nek9, Nell1, Nenf, Neo1, Neurl3, Nexn, Nfasc, Nfia, Nfkb1, Nfyc, Ngfr, Nipal2, Nipbl, Nkapd1, Nkiras2, Nlrp6, Nme6, Nmt1, Nmu, Nnt, Nog,
Nol3, Nolc1, Nop58, Nos1, Nos1ap, Nos2, Nos3, Nphp1, Nppa, Nppc, Npr1, Npr2, Nptn, Nptx1, Nr0b2, Nr1h2, Nr2f1, Nr2f2, Nr2f6, Nr3c1-2, Nr3c2, Nr4a1, Nr4a2, Nr4a3, Nrbp1,
Nrg1, Nrp1, Nrxn2, Nsdhl, Nsf, Nsg1, Nthl1, Nubpl, Nudc, Nup153, Nup50, Nup54, Nup88, Nup98, Nxf1, Ocm, Ogt, Ola1, Olfm1, Olr1, Olr59, Opcml, Oprk1, Oprm1, Or10al7,
Or4c52, Ormdl2, Ormdl3, Osbpl2, Otc, Oxnad1, P22k15, P2rx2, P2rx3, P4ha1, Pacs1, Pacsin2, Padi1, Padi2, Pafah1b2, Paip1, Pak2, Pak3, Papola, Papss2, Paqr3, Pard3, Parp1, Parp2, Patj,
Pax4, Paxx, Pbsn, Pc, Pcbp4, Pcm1, Pcmt1, Pcmtd1, Pcmtd2, Pcp4, Pcsk2, Pcsk5, Pcsk7, Pcyt2, Pdcd2, Pde1b, Pde2a, Pde4a, Pde4b, Pde4d, Pdgfa, Pdgfra, Pdia4, Pdlim3, Pdp1,
Pdpk1, Pdpn, Pdzd11, Pdzd4, Pdzk1ip1, Penk, Pet100, Pex11a, Pex2, Pex6, Pfdn2, Pfkfb1, Pfkfb2, Pfkfb3, Pfkfb4, Pfkl, Pfkp, Pggt1b, Pgr, Phactr4, Phaf1, Phax, Phb1, Phf20, Phkg1,
Phldb1, Phrf1, Pi4ka, Pias2, Pias3, Picalm, Pigf, Pigl, Pik3cd, Pik3r1, Pik3r2, Pim3, Pip4p1, Pip5k1c, Pisd, Pitx2, Pkia, Pkn1, Pkp4, Pla2g4a, Pla2g5, Plaa, Plaat3, Plagl1, Plau,
Plcb1, Plcb3, Plcb4, Plcl1, Pld1, Pld2, Plekhm2, Plekho1, Plin2, Plod1, Plod3, Plp1, Plrg1, Plscr3, Pmpca, Pnck, Pnlip, Pnn, Pnpo, Pold3, Polr2g, Polr3a, Polr3k, Pon1, Pou3f3,
Ppa2, Pparg, Ppid, Ppif, Ppil3, Ppip5k2, Ppox, Ppp1r10, Ppp1r13l, Ppp1r1a, Ppp1r2, Ppp1r21, Ppp1r9b, Ppp2r2b, Ppp2r2c, Ppp2r3a, Ppp3cb, Ppp3r1, Ppp5c, Ppp6c, Ppt1, Ppt2, Prb3, Prdm2, Prickle2,
Prim2, Prkaa2, Prkar1b, Prkar2b, Prkcb, Prkce, Prkch, Prkcz, Prl, Prl8a7, Prlr, Prmt1, Prmt7, Pros1, Prpmp5, Prpsap2, Prune2, Psen2, Psip1, Psmb9, Psmc3, Psmd10, Psmd13, Psme4, Pten,
Pter, Ptger3, Ptgfr, Ptgfrn, Ptgir, Ptgis, Ptgs1, Ptgs2, Pth1r, Ptk2, Ptk2b, Ptpmt1, Ptpn11, Ptpn2, Ptpn21, Ptpn3, Ptpn6, Ptpra, Ptprc, Ptpre, Ptprm, Pts, Pttg1, Pttg1ip, Purb,
Pvalb, Pxmp2, Pxn, Pygl, Pygm, Pzp2, Qdpr, R3hcc1, Rab11fip5, Rab12, Rab13, Rab33b, Rab38, Rab3b, Rab3c, Rab3d, Rab3ip, Rab4b, Rab5b, Rab6a, Rab8a, Rab8b, Rabep1, Rabep2, Rabgap1l,
Rabggta, Rabif, Rad23a, Rala, Ralgapa1, Ralgds, Ranbp3, Rara, Rasa2, Rasgrp1, Rasl11a, Rasl11b, Rassf5, Rb1, Rbck1, Rbfox2, Rbm10, Rbp1, Rbp4, Rchy1, Rcn2, Reep2, Reg1a, Renbp, Resp18,
Ret, Rev1, Rfc1, Rfc4, Rfk, Rfx5, Rgcc, Rgs19, Rgs4, Rgs8, Rhno1, Rhoc, Rhov, Rhoxf5, Ric8a, Rictor, Rilpl2, Rims1, Ripk3, Rnase3, Rnase4, Rnaseh2a, Rnf112, Rnf130, Rnf4,
Rnmt, Robo1, Rock1, Rock2, Rom1, Rpa3, Rpap2, Rph3a, Rph3al, Rpl30, Rpp21, Rprd2, Rps6kb1, Rragb, Rsph1, RT1-Ba, RT1-Da, RT1-M3-1, Rtn1, Ruvbl1, Rxrg, Ryk, S100a4, S100b, S100g,
S1pr1, Sack1f, Safb, Samd4b, Scaf1, Scaf4, Scamp1, Scarb2, Scfd1, Scfd2, Scg5, Scgb1d2, Scgb1d4, Scn11a, Scn1b, Scn3a, Scn4a, Scn8a, Scn9a, Sdc2, Sdc3, Sema6b, Semg1, Septin8, Serpina1,
Serpinb9, Serpini2, Sftpb, Sfxn1, Sgk2, Sgta, Sh2b1, Sh2b3, Sh3gl2, Sh3kbp1, Shank1, Shb, Shc2, Si, Sigmar1, Sik2, Sipa1l1, Sirpa, Sirt2, Sirt7, Skic2, Skic8, Slbp, Slc10a2, Slc11a2,
Slc12a4, Slc12a5, Slc13a2, Slc13a3, Slc14a1, Slc14a2, Slc15a1, Slc16a1, Slc16a6, Slc16a7, Slc17a1, Slc1a1, Slc1a2, Slc1a3, Slc1a6, Slc20a2, Slc22a3, Slc23a3, Slc25a10, Slc25a14, Slc25a17, Slc25a20, Slc25a26, Slc25a30, Slc27a2,
Slc28a2, Slc2a2, Slc2a4, Slc2a5, Slc30a4, Slc34a1, Slc35a1, Slc35b1, Slc4a1, Slc4a4, Slc4a7, Slc5a6, Slc6a15, Slc6a3, Slc6a6, Slc6a8, Slc6a9, Slc7a1, Slc7a3, Slc7a5, Slc8a1, Slc9a1, Slc9a2, Slco1a2, Slco2a1,
Slfn2, Slfn5, Slit1, Slk, Slx9, Smad1, Smarca4, Smc3, Smc4, Smcp, Smim12, Snap29, Sncb, Snn, Snrpb, Snrpn, Socs7, Sod2, Sod3, Sorbs2, Sord, Sort1, Sos1, Sox13, Speg,
Spock2, Spon1, Spop, Spp2, Spr, Spry1, Sptlc1, Sqstm1, Srd5a1, Srd5a3, Ss18, Ssbp1, Ssbp2, Ssrp1, Sst, Sstr4, St13, St3gal2, St6gal1, St6galnac3, Stambp, Stard3, Stat1, Stat2, Stat5a,
Stip1, Stk25, Stmn4, Stmp1, Stx12, Stx1a, Stx4, Stx7, Stxbp5, Sult1a1, Sult2a1, Sumo1, Supv3l1, Svbp, Svil, Svop, Sycn, Syk, Syn1, Syn2, Syngr1, Syngr2, Synj1, Synj2, Syp,
Sys1, Syt11, Syt3, Syt4, Syt5, Syt8, Tac1, Tacr2, Tacr3, Taf9b, Tango2, Taok1, Tars1, Tatdn2, Tbc1d23, Tbce, Tbk1, Tbp, Tcf12, Tcf3, Tcf4, Tcn2, Tcp11l2, Tcta, Teddm1a,
Tef, Tent4a, Tep1, Tff3, Tfpi, Tfrc, Tg, Tgfb3, Tgfbr2, Tgfbr3, Tgm4, Tgoln2, Thop1, Thrsp, Thy1, Timm17a, Timm29, Timp1, Timp3, Tlcd5, Tle4, Tln1, Tmem101, Tmem120a, Tmem126b,
Tmem171, Tmem183a, Tmem214, Tmem255b, Tmem47, Tmem53, Tmem69, Tmod2, Tmt1b, Tnc, Tnfsf13, Tnni3, Tnr, Tnrc6b, Tns1, Tns2, Tns3, Tom1l2, Top1, Top2a, Tp53, Tpbpa, Tpd52l2, Tpm2, Tpo,
Tpst2, Traf3ip2, Trap1, Trappc1, Trappc10, Trappc3, Trappc6b, Trh, Trib3, Trim8, Triobp, Trpc1, Tsc2, Tshr, Tuba4a, Tubg1, Tubgcp4, Tufm, Tulp1, Tvp23b, Txnl4b, Txnrd2, Ubac2, Ube2e3, Ube2g2,
Ube2j2, Ube2q2, Ubr1, Ubtf, Uchl1, Uck2, Ucp2, Ufsp2, Ugcg, Ugdh, Ugt1a1, Ugt2b, Ugt2b35, Umod, Unc119, Unc50, Uox, Uqcc2, Uqcc4, Urgcp, Urod, Uso1, Usp19, Usp37, Utrn,
Vamp1, Vav2, Vcam1, Vcf1, Vegfb, Vezf1, Vgf, Vhl, Vipr1, Vmp1, Vom1r97, Vom2r53, Vom2r75, Vps26a, Vps39, Vps45, Vps4a, Vwf, Washc3, Wasl, Wbp11-2, Wbp4, Wdfy1, Wdpcp, Wdr31,
Wdr74, Wfdc1, Wipf3, Wiz, Wt1, Xrcc5, Xrn2, Xtbd1, Xylt2, Yipf3, Ykt6, Ylpm1, Zbtb38, Zc3h4, Zc3hc1, Zeb1, Zfp106, Zfp111, Zfp148, Zfp180, Zfp280d, Zfp326, Zfp386, Zfp423, Zfp580,
Zfp622, Zfp692, Zfp775, Zftraf1, Zhx2, Zmat3, Zmym4, Zranb2, Zswim8, Zup1

Genes annotated directly: confidence 3, Array (236):
Actb Agrn Ahnak Aldh1a1 Aldh3a1 Aldoa Anxa1 Anxa2 Anxa5 Aplp2 Apoe App Aqp1 Aqp3 Aqp5 Arf4 Arg1 Atp1b3 Atp5f1b Atp5if1 Atp5pf Atp5po Atp6v0c Atp6v1d Calr
Canx Capg Capn2 Ccnd1 Cd24 Cd59b Cd81 Cd9 Cdc42 Cdo1 Cds1 Cltc Cnbp Col1a1 Col1a2 Col5a2 Cox4i1 Cox5a Cox5b Cox6a1 Cox8a Crp Cryaa Cryab Cryba1
Cryba4 Crybb2 Crygb Crygc Crygd Csrp2 Cst3 Cstb Ctsb Ctsl Cxcl14 Cyp51 Dcn Dnaja2 Eef1a1 Eef1g Eef2 Efemp1 Eif4g2 Eif4h Emp1 Eno1 ENSRNOP00000040703 Etfa Fabp5
Fdps Fn1 Gapdh Gde1 Gjb2 Glul Gnas Gpr15lg Gpx1 Grifin Gstp1 Gyg1 Hmgcs1 Hnrnpa2b1 Hnrnpk Hsp90ab1 Hspa1a Hspa1b Hspb1 Id2 Ifitm3 Igf1 Igfbp2 Il18 Insig1
Irf1 Itm2b Jup Kctd13 Klf4 Krt14 Krt4 Krt5 Lamp1 Ldha Lgals3 LOC100910336 LOC100911361 LOC102555453 LOC687780-2 Lum Mal Mgp Mif Mpc1 Mprip Mrfap1 mt-Co1 mt-Co2 mt-Cytb
mt-Nd1 mt-Nd2 mt-Nd4 Mthfr Muc4 Myl12a Myl12b Naca Nckap1 Npy Nudt4 Oaz1 Oaz2 Odc1 Pam Pdia3 Pebp1 Pfn1 Pgam1 Pgk1 Pkm Ppial4d Ppib Ppp1cb Ppp2r1a
Prdx2 Psap Psma2 Psmb5 Psme1 Ptgds Ptgr1 Ptma Ptp4a2 Rab10 Rab11a Rack1-2 Rpl10a Rpl11 Rpl13 Rpl13a Rpl15 Rpl17-2 Rpl18 Rpl18a Rpl19 Rpl22 Rpl23 Rpl23a Rpl24
Rpl26 Rpl27 Rpl27a Rpl29 Rpl3 Rpl31 Rpl32 Rpl35 Rpl36 Rpl37l1 Rpl4 Rpl5 Rpl6-ps1 Rpl7a-2 Rpl8 Rpl9 Rplp0 Rplp2 Rps11 Rps13 Rps15 Rps16 Rps18 Rps2 Rps23
Rps3 Rps3a Rps4x Rps5 Rps6 Rps7 Rps8 Rpsa S100a10 Sdc1 Sdc4 Sem1 Serbp1 Sfxn3 Slc2a1 Sparc Spint2 Sprr1a Srsf2 Sub1 Tacstd2 Taldo1 Tecr Tkt Tmbim6
Tmed2 Tmsb10 Tmsb4x Tomm20 Tspo Vcp Ybx3 Ywhae Ywhaq Ywhaz Zfp36l1

Identifier: BTO:0000286
Parent terms: part of eye
